Organism: Caenorhabditis elegans
Source: Gene Ontology annotations
Aspect: molecular function
Evidence codes: IBA biological aspect of ancestor

Genes annotated directly (1):
- unc-47 (Vesicular GABA transporter): enables, IBA

Further genes annotated to more specific terms (1):
- C09E8.1

GO term: glycine transmembrane transporter activity
Enables the transfer of glycine from one side of a membrane to the other. Glycine is aminoethanoic acid.
Identifier: GO:0015187
Parent terms: is a neutral L-amino acid transmembrane transporter activity; is a carboxylic acid transmembrane transporter activity
Child terms with annotated genes: glycine:sodium symporter activity (1)
